# Medullary Cell Kidney Mouse

Organism: Mus musculus
Source: Enrichr library CellMarker 2024
Set type: marker genes of a cell type
Resource: http://bio-bigdata.hrbmu.edu.cn/CellMarker/

Genes (166):
Akap12, Alx1, Angpt1, Arl4a, Atp2b1, Basp1, Bgn, Bok, Capn5, Cavin2, Ccdc80, Ccnd2, Cd24a, Cdh11, Cdkn1c, Cfh, Chkb, Cldn11, Clmp, Cmtm3, Cnn2, Col14a1, Col15a1, Col16a1, Col1a1,
Col1a2, Col23a1, Col3a1, Col4a1, Col4a2, Col5a1, Col6a1, Colec12, Cpq, Csrp1, Csrp3, Ctsl, Cux1, Cxcl12, Cxcl14, Cyba, Dclk1, Dcn, Dnajc5, Ece1, Edn3, Efemp2, Eid1, Enpep, Epb41l2,
Epha4, Fblim1, Fbln5, Filip1l, Flnb, Flrt2, Fn1, Fstl1, Gas6, Glipr2, Gng2, Heph, Hoxa10, Hoxa11, Hoxa9, Hoxd10, Hoxd11, Hsp90b1, Id4, Igfbp2, Igfbp4, Kdelr3, Klhl13, Lama2, Lbh,
Ldb2, Lef1, Lgals1, Lhfpl2, Lox, Lrriq1, Lsp1, Ltbp1, Map1b, Mfap4, Mfap5, Mgll, Mllt3, Mmp2, Pfn2, Myl9, Mylk, Nav3, Ncald, Ncam1, Negr1, Nexn, Nfat5, Nkain4, Nkd1,
Nkd2, Nnat, Nrep, Ntm, Nts, Oaf, Ogfrl1, Ogn, Olfml3, Palld, Pam, Pcdhga9, Pcolce, Pdgfra, Penk, Pja1, Pla2g4a, Plcb1, Postn, Prom1, Prss23, Pmp22, Rab34, Rarb, Rarres2,
Rcan3, Rflnb, Rhoj, Rrbp1, S100a10, Sdc2, Sdf4, Selenos, Sema3a, Sema3c, Sema5a, Sfrp1, Smoc2, Sparc, Svil, Syn3, Tagln, Tanc1, Tbx3, Tcf21, Tead1, Tgfb1i1, Thbs1, Thbs2, Thsd4,
Thy1, Timp3, Tmem47, Tmsb4x, Tmtc4, Tnc, Tpm1, Trps1, Tsc22d2, Tshz3, Wdr1, Wnt11, Wnt4, Wnt5a, Zeb2, Zswim6
